# gon herm dtc P(WBbt:0004506)

Organism: Caenorhabditis elegans
Source: WormEnrichr library Anatomic Associations WormBase 2018
Set type: genes associated with an anatomical structure

Genes (119):
aak-2, agr-1, air-1, alg-1, ant-1.1, ari-1.1, B0507.1, baz-2, blmp-1, cacn-1, cca-1, cdh-4, ced-10, ced-5, cgef-1, chn-1, cki-1, coh-1, crml-1, csk-1, cye-1, daf-1, daf-12, daf-15, daf-3,
daf-5, daf-8, dgn-1, din-1, dre-1, dsh-2, ect-2, egl-36, egrh-1, elt-3, ephx-1, ergi-2, evl-20, exc-9, F08D12.7, F08G12.1, fax-1, fli-1, gem-1, gly-18, gpa-15, him-4, hlh-12, hlh-2, hst-2,
inx-19, K10C3.4, kcc-1, kcc-2, lag-2, let-60, lin-13, lin-25, lnkn-1, lrk-1, lsm-6, madf-11, mboa-7, mett-10, mig-2, mig-22, mig-5, mig-6, mir-241, mtm-1, nab-1, nid-1, ost-1, otub-1, pak-1,
pat-2, pat-4, pcm-1, pha-4, pink-1, pix-1, ppk-1, pxf-1, R02E4.1, rack-1, rnf-121, rpm-1, sel-10, set-2, seu-1, sex-1, smo-1, smp-1, snr-5, sqv-7, src-1, sys-1, tag-77, tat-3, tbc-3,
ten-1, trak-1, ubq-2, unc-40, unc-5, unc-50, unc-53, unc-59, unc-61, unc-64, unc-73, unc-80, vab-3, wdr-5.1, wrk-1, wrt-3, xnp-1, zfp-2, ztf-16
